# Mouse 290 CA1

Organism: Mus musculus
Source: Enrichr library Allen Brain Atlas 10x scRNA 2021
Set type: marker genes of a cell type
Resource: https://portal.brain-map.org/

Up-regulated or higher (50):
1700061I17Rik 4921539H07Rik Abracl Actb Ap1ar Arel1 Arhgap12 Arhgap39 Arhgef25 Asap2 Bcr Brd9 Camta2 Ccdc85b Ccdc88c Cdc40 Doc2b Dtnbp1 Eif3e Faah Gm44151 Gpr63 Gpt2 Kbtbd11 Kctd13
Ksr1 Lrrn2 Lsm7 Lsm8 Mindy3 Nrip1 Nudt9 Plekhg5 Pole4 Ppp4r4 Rab11fip3 Rb1 Runx2 Scn3b Sh3bp5 Shisa7 Sipa1l3 Skil Slc35h1 Stim2 Susd6 Tbc1d1 Tecpr1 Tfdp2 Tle1

Down-regulated or lower (35):
A830018L16Rik, Atp8a2, Bend6, Cacna1c, Cacng2, Camk2g, Cntn5, D430041D05Rik, Dnm3, Dzank1, Elavl2, Elavl4, Farp1, Fut9, Gria4, Hecw1, Hecw2, Kcnd3, Magi1, Mctp1, Ncald, Nmnat2, Pcdh7, Plekhb2, Polr2m,
Slc35f1, Slc38a1, Sorbs1, Sox5, Stmn1, Syngr1, Syt13, Tagln3, Tceal9, Timp2
